Organism: Macaca mulatta
Source: Gene Ontology annotations
Aspect: biological process
Evidence codes: IEA electronic annotation

Genes annotated directly (2):
- TAS1R2 (taste 1 receptor member 2): involved in, IEA
- TAS1R3 (taste 1 receptor member 3): involved in, IEA

GO term: detection of chemical stimulus involved in sensory perception of sweet taste
The series of events required for a sweet taste stimulus to be received and converted to a molecular signal.
Identifier: GO:0001582
Synonyms: perception of sweet taste, detection of chemical stimulus; perception of sweet taste, sensory transduction of chemical stimulus; sensory detection of chemical stimulus during perception of sweet taste; sensory detection of sweet taste; sensory transduction of chemical stimulus during perception of sweet taste; sensory transduction of sweet taste
Parent terms: is a detection of chemical stimulus involved in sensory perception of taste; part of sensory perception of sweet taste
